TLK2
Homo sapiens, miEAA, miRTarBase mature

microRNAs (21):
hsa-miR-5006-3p, hsa-miR-4755-5p, hsa-miR-623, hsa-miR-4745-3p, hsa-miR-6776-3p, hsa-miR-1538, hsa-miR-3156-5p, hsa-miR-1911-3p, hsa-miR-4747-3p, hsa-miR-4438, hsa-miR-6504-3p, hsa-miR-4494, hsa-miR-6078, hsa-miR-4499, hsa-miR-93-3p, hsa-miR-204-5p, hsa-miR-6790-3p, hsa-miR-4695-3p, hsa-miR-7151-3p, hsa-miR-211-5p, hsa-miR-4733-3p
